congenital mirror movement disorder
Homo sapiens, DISEASES (Jensen lab), knowledge channel; confidence from 1 to 5

A movement disease characterized by involuntary movements of one side of the body that mirror intentional movements on the opposite side primarily involving the upper limbs.

Identifier: DOID:0111153
Synonyms: familial congenital controlateral synkinesia; familial congenital mirror movements; hereditary congenital controlateral synkinesia; hereditary congenital mirror movements; isolated congenital controlateral synkinesia; isolated congenital mirror movements
Parent terms: is a physical disorder; is a movement disease

Genes annotated directly (3):
- DCC (DCC netrin 1 receptor): confidence 5, MedlinePlus
- NTN1 (netrin 1): confidence 5, MedlinePlus
- RAD51 (RAD51 recombinase): confidence 5, MedlinePlus
